# GOCC_PRESYNAPTIC_ACTIVE_ZONE

Organism: Homo sapiens
Source: MSigDB 2026.2.Hs, GO cellular component

presynaptic active zone

Members (87):
- ADCY8 (adenylate cyclase 8)
- ADORA1 (adenosine A1 receptor)
- ADORA2A (adenosine A2a receptor)
- ADRA2A (adrenoceptor alpha 2A)
- ARHGAP44 (Rho GTPase activating protein 44)
- ATP2B4 (ATPase plasma membrane Ca2+ transporting 4)
- BRSK1 (BR serine/threonine kinase 1)
- BSN (bassoon presynaptic cytomatrix protein)
- C1QBP (complement C1q binding protein)
- CACNA1A (calcium voltage-gated channel subunit alpha1 A)
- CACNA1D (calcium voltage-gated channel subunit alpha1 D)
- CACNA2D1 (calcium voltage-gated channel auxiliary subunit alpha2delta 1)
- CACNA2D3 (calcium voltage-gated channel auxiliary subunit alpha2delta 3)
- CDH10 (cadherin 10)
- CPLX3 (complexin 3)
- CTBP1 (C-terminal binding protein 1)
- CTNNA2 (catenin alpha 2)
- CTNNB1 (catenin beta 1)
- DAO (D-amino acid oxidase)
- EGFLAM (EGF like, fibronectin type III and laminin G domains)
- EHD1 (EH domain containing 1)
- ERC1 (ELKS/RAB6-interacting/CAST family member 1)
- ERC2 (ELKS/RAB6-interacting/CAST family member 2)
- FLOT1 (flotillin 1)
- FZD3 (frizzled class receptor 3)
- GABRB1 (gamma-aminobutyric acid type A receptor subunit beta1)
- GAD1 (glutamate decarboxylase 1)
- GIT1 (GIT ArfGAP 1)
- GPER1 (G protein-coupled estrogen receptor 1)
- GPM6A (glycoprotein M6A)
- GRIA1 (glutamate ionotropic receptor AMPA type subunit 1)
- GRIN2D (glutamate ionotropic receptor NMDA type subunit 2D)
- GRM7 (glutamate metabotropic receptor 7)
- GUCY1B1 (guanylate cyclase 1 soluble subunit beta 1)
- HCN1 (hyperpolarization activated cyclic nucleotide gated potassium channel 1)
- ITGA3 (integrin subunit alpha 3)
- KCNJ8 (potassium inwardly rectifying channel subfamily J member 8)
- KCTD12 (potassium channel tetramerization domain containing 12)
- KCTD16 (potassium channel tetramerization domain containing 16)
- KCTD8 (potassium channel tetramerization domain containing 8)
- LPAR2 (lysophosphatidic acid receptor 2)
- LRFN3 (leucine rich repeat and fibronectin type III domain containing 3)
- NAPA (NSF attachment protein alpha)
- NECTIN1 (nectin cell adhesion molecule 1)
- NRXN1 (neurexin 1)
- NRXN2 (neurexin 2)
- NRXN3 (neurexin 3)
- NTM (neurotrimin)
- NTNG1 (netrin G1)
- NTNG2 (netrin G2)
- NUFIP1 (nuclear FMR1 interacting protein 1)
- OSBPL2 (oxysterol binding protein like 2)
- P2RX1 (purinergic receptor P2X 1)
- P2RY1 (purinergic receptor P2Y1)
- PCLO (piccolo presynaptic cytomatrix protein)
- PI4K2A (phosphatidylinositol 4-kinase type 2 alpha)
- PNISR (PNN interacting serine and arginine rich protein)
- PPFIA1 (PPFI scaffold protein A1)
- PPFIA2 (PPFI scaffold protein A2)
- PPFIA3 (PPFI scaffold protein A3)
- PPFIA4 (PPFI scaffold protein A4)
- PPFIBP1 (PPFIB scaffold protein 1)
- PPFIBP2 (PPFIB scaffold protein 2)
- RAB3A (RAB3A, member RAS oncogene family)
- RIMBP2 (RIMS binding protein 2)
- RIMS1 (regulating synaptic membrane exocytosis 1)
- RIMS2 (regulating synaptic membrane exocytosis 2)
- RIMS3 (regulating synaptic membrane exocytosis 3)
- RIMS4 (regulating synaptic membrane exocytosis 4)
- SLC17A7 (solute carrier family 17 member 7)
- SLC32A1 (solute carrier family 32 member 1)
- STX11 (syntaxin 11)
- STX19 (syntaxin 19)
- STX1A (syntaxin 1A)
- STX1B (syntaxin 1B)
- STX2 (syntaxin 2)
- SV2A (synaptic vesicle glycoprotein 2A)
- SYN1 (synapsin I)
- SYP (synaptophysin)
- SYT1 (synaptotagmin 1)
- SYT11 (synaptotagmin 11)
- TPRG1L (tumor protein p63 regulated 1 like)
- TRAPPC4 (trafficking protein particle complex subunit 4)
- TRIO (trio Rho guanine nucleotide exchange factor)
- UNC13A (unc-13 homolog A)
- UNC13B (unc-13 homolog B)
- UNC13C (unc-13 homolog C)

Exact source: GO:0048786
